Organism: Homo sapiens
Source: GeneSigDB
Tissue: Ovarian
Study organism: Human
Platform: affy_U133Plus2
Source paper: PMID 17072343, Table11

Genes (46):
CCNB1, RFC3, MMP1, SERPINB1, CAV1, CAMK2N1, MVP, NSA2, CDT1, C19orf48P, EPHA2, FGF2, RFC5, SGK2, JUNB, MET, BRCA1, AURKB, PRKD1, ABCC1, PLCG2, TYMS, CCNB2, S100A2, VEGFA,
MCM7, MCM3, TOP2A, CXCR4, CDH1, EGR1, MCM10, ESR1, S100A3, ABCB1, MCM4, CDC6, MMP7, MCM2, BMP7, SERPINA1, NDRG1, CDK1, PTEN, PIK3R1, PLK1

Signature: Ovarian_Basaki07_46genes_YB-1infected
Table 1. List of genes differentially expressed in YB-1 siRNA-transfected SKOV-3 cells
